Organism: Homo sapiens
Source: TransmiR v3, ChIP-seq

Level 1: binding at a predicted promoter (96):
- hsa-mir-3691
- hsa-mir-128-1
- hsa-mir-548al
- hsa-mir-3184
- hsa-mir-197
- hsa-mir-4728
- hsa-mir-25
- hsa-mir-1271
- hsa-mir-1294
- hsa-mir-551b
- hsa-mir-26a-1
- hsa-mir-12136
- hsa-mir-93
- hsa-mir-1302-3
- hsa-mir-8075
- hsa-mir-5047
- hsa-mir-3155a
- hsa-mir-219a-1
- hsa-mir-3609
- hsa-mir-1301
- hsa-mir-21
- hsa-mir-3124
- hsa-mir-639
- hsa-mir-4678
- hsa-mir-6859-2
- hsa-mir-1180
- hsa-mir-4522
- hsa-mir-4256
- hsa-mir-6825
- hsa-mir-6529
- hsa-mir-153-1
- hsa-mir-4520-2
- hsa-mir-10394
- hsa-mir-5194
- hsa-mir-4660
- hsa-mir-658
- hsa-mir-6796
- hsa-mir-4440
- hsa-mir-486-1
- hsa-mir-9986
- hsa-mir-3913-2
- hsa-mir-9-2
- hsa-mir-5696
- hsa-mir-548f-3
- hsa-mir-3199-1
- hsa-mir-617
- hsa-mir-3145
- hsa-mir-4757
- hsa-mir-7705
- hsa-mir-106b
- hsa-mir-4754
- hsa-mir-12122
- hsa-mir-12130
- hsa-mir-1296
- hsa-mir-548u
- hsa-mir-1538
- hsa-mir-6870
- hsa-mir-4441
- hsa-mir-6129
- hsa-mir-12119
- hsa-mir-2467
- hsa-mir-3185
- hsa-mir-4633
- hsa-mir-618
- hsa-mir-3661
- hsa-mir-4716
- hsa-mir-4667
- hsa-mir-1302-10
- hsa-mir-6080
- hsa-mir-3680-2
- hsa-mir-4485
- hsa-mir-5692c-2
- hsa-mir-6505
- hsa-mir-3678
- hsa-mir-4785
- hsa-mir-626
- hsa-mir-335
- hsa-mir-5004
- hsa-mir-548n
- hsa-mir-5704
- hsa-mir-6784
- hsa-mir-3064
- hsa-mir-4712
- hsa-mir-3921
- hsa-mir-3913-1
- hsa-mir-671
- hsa-mir-8076
- hsa-mir-6073
- hsa-mir-7-3
- hsa-mir-7976
- hsa-mir-5087
- hsa-mir-5708
- hsa-mir-7161
- hsa-mir-3180-4
- hsa-mir-4793
- hsa-mir-5093

Level 2: binding at a promoter supported by high-throughput data (255):
hsa-mir-320a, hsa-mir-30b, hsa-mir-6832, hsa-mir-580, hsa-mir-581, hsa-mir-636, hsa-mir-6804, hsa-mir-578, hsa-mir-4444-1, hsa-mir-3140, hsa-mir-544b, hsa-mir-484, hsa-mir-6516, hsa-mir-3611, hsa-mir-4774, hsa-mir-643, hsa-mir-6781, hsa-mir-6879, hsa-mir-567, hsa-mir-1236, hsa-mir-3662, hsa-mir-4727, hsa-mir-4795, hsa-mir-548at, hsa-mir-499a,
hsa-mir-4515, hsa-mir-3136, hsa-mir-3181, hsa-mir-1825, hsa-mir-4438, hsa-mir-6878, hsa-mir-6514, hsa-mir-1285-1, hsa-mir-632, hsa-mir-3157, hsa-mir-644a, hsa-mir-6766, hsa-mir-6759, hsa-mir-940, hsa-mir-3199-2, hsa-mir-3132, hsa-mir-4467, hsa-mir-4786, hsa-mir-659, hsa-mir-6729, hsa-mir-609, hsa-mir-6850, hsa-mir-3607, hsa-mir-4315-2, hsa-mir-627,
hsa-mir-5006, hsa-mir-3144, hsa-mir-1539, hsa-mir-5009, hsa-mir-6758, hsa-mir-4765, hsa-mir-5091, hsa-mir-6816, hsa-mir-553, hsa-mir-340, hsa-mir-586, hsa-mir-3610, hsa-mir-6868, hsa-mir-3150a, hsa-mir-3121, hsa-mir-1248, hsa-mir-4771-2, hsa-mir-6735, hsa-mir-562, hsa-mir-6848, hsa-mir-7106, hsa-mir-588, hsa-mir-30e, hsa-mir-548e, hsa-mir-6855,
hsa-mir-301a, hsa-mir-6817, hsa-mir-1293, hsa-mir-624, hsa-mir-3909, hsa-mir-4730, hsa-mir-6838, hsa-mir-3654, hsa-mir-4657, hsa-mir-1307, hsa-mir-664a, hsa-mir-6809, hsa-mir-6864, hsa-mir-3677, hsa-mir-4685, hsa-mir-6802, hsa-mir-3179-1, hsa-mir-5585, hsa-mir-3192, hsa-mir-6810, hsa-mir-3655, hsa-mir-564, hsa-mir-4651, hsa-mir-6125, hsa-mir-4642,
hsa-mir-3651, hsa-mir-1292, hsa-mir-548bb, hsa-mir-6831, hsa-mir-7109, hsa-mir-6803, hsa-mir-6856, hsa-mir-6885, hsa-mir-6806, hsa-mir-3680-1, hsa-mir-101-2, hsa-mir-4517, hsa-mir-3198-2, hsa-mir-454, hsa-mir-6844, hsa-mir-2909, hsa-mir-147b, hsa-mir-579, hsa-mir-4655, hsa-mir-6843, hsa-mir-4512, hsa-mir-4721, hsa-mir-6786, hsa-mir-6790, hsa-mir-943,
hsa-mir-6862-1, hsa-mir-6733, hsa-mir-6865, hsa-mir-630, hsa-mir-3936, hsa-mir-3942, hsa-mir-4434, hsa-mir-2110, hsa-mir-3939, hsa-mir-640, hsa-mir-6812, hsa-mir-4663, hsa-mir-4751, hsa-mir-5010, hsa-mir-6719, hsa-mir-2277, hsa-mir-1289-1, hsa-mir-4295, hsa-let-7i, hsa-mir-6840, hsa-mir-4453, hsa-mir-320b-2, hsa-mir-6739, hsa-mir-554, hsa-mir-3179-4,
hsa-mir-6748, hsa-mir-628, hsa-mir-762, hsa-mir-635, hsa-mir-1914, hsa-mir-6133, hsa-mir-4781, hsa-mir-5001, hsa-mir-4470, hsa-mir-611, hsa-mir-6818, hsa-mir-4782, hsa-mir-5094, hsa-mir-1226, hsa-mir-3173, hsa-mir-5089, hsa-mir-6826, hsa-mir-4459, hsa-mir-1287, hsa-mir-4779, hsa-mir-1227, hsa-mir-5588, hsa-mir-30c-1, hsa-mir-6861, hsa-mir-4644,
hsa-mir-5706, hsa-mir-5000, hsa-mir-6512, hsa-mir-1302-4, hsa-mir-4707, hsa-mir-4741, hsa-mir-6869, hsa-mir-5582, hsa-mir-6755, hsa-mir-3130-2, hsa-mir-6837, hsa-mir-5687, hsa-mir-5697, hsa-mir-3115, hsa-mir-3146, hsa-mir-1273d, hsa-mir-423, hsa-mir-30d, hsa-mir-548o-2, hsa-mir-6789, hsa-mir-550a-2, hsa-mir-548ar, hsa-mir-558, hsa-mir-4677, hsa-mir-4503,
hsa-mir-7851, hsa-mir-6780b, hsa-mir-1278, hsa-mir-3193, hsa-mir-7110, hsa-mir-6877, hsa-mir-4687, hsa-mir-7111, hsa-mir-647, hsa-mir-4723, hsa-mir-6741, hsa-mir-4639, hsa-mir-3916, hsa-mir-7-1, hsa-mir-3614, hsa-mir-5090, hsa-mir-6797, hsa-mir-591, hsa-mir-3165, hsa-mir-4738, hsa-mir-6862-2, hsa-mir-3912, hsa-mir-593, hsa-mir-3128, hsa-mir-1343,
hsa-mir-324, hsa-mir-4523, hsa-mir-548d-1, hsa-mir-3163, hsa-mir-1291, hsa-mir-6752, hsa-mir-6506, hsa-mir-4804, hsa-mir-3684, hsa-mir-3122, hsa-mir-877, hsa-mir-548l, hsa-mir-4448, hsa-mir-4263, hsa-mir-6783, hsa-mir-6780a, hsa-mir-2116, hsa-mir-103a-1, hsa-mir-6511b-2, hsa-mir-4315-1, hsa-mir-4504, hsa-mir-6854, hsa-mir-4706, hsa-mir-4720, hsa-mir-1322,
hsa-mir-6866, hsa-mir-186, hsa-mir-933, hsa-mir-6859-3, hsa-mir-1253

Transcription factor: ZNF501 (zinc finger protein 501)
